# autosomal dominant disease

Organism: Danio rerio
Source: Alliance of Genome Resources disease annotations
Further genes annotated only to more specific terms: 2193
Evidence codes: IEA electronic annotation

An autosomal genetic disease that is characterized by the presence of one disease-associated mutation of a gene which is sufficient to cause the disease.

Associated genes (4):
- fgfr3 (fibroblast growth factor receptor 3): implicated via orthology, IEA based on Fgfr3 (Mmu)
- znf462 (zinc finger protein 462): implicated via orthology, IEA based on ZNF462 (Hsa)
- apoa1b (apolipoprotein A1b): implicated via orthology, IEA based on APOA1 (Hsa)
- apoa1a (apolipoprotein A1a): implicated via orthology, IEA based on APOA1 (Hsa)

Identifier: DOID:0050736
Parent terms: is a autosomal genetic disease
Child terms with annotated genes: idiopathic pulmonary fibrosis (64); lacrimoauriculodentodigital syndrome 1 (3); Hailey-Hailey disease (6); multiple endocrine neoplasia type 2A (3); Andersen-Tawil syndrome (2); Frasier syndrome (2); pachyonychia congenita (10); campomelic dysplasia (2); Loeys-Dietz syndrome (12); Costello syndrome (4); Carney complex (7); monilethrix (1); maturity-onset diabetes of the young (25); Charcot-Marie-Tooth disease type 3 (6); congenital adrenal insufficiency (2); familial medullary thyroid carcinoma (3); Ullrich congenital muscular dystrophy (5); autosomal dominant nonsyndromic deafness (117); ADULT syndrome (1); acrokeratosis verruciformis (2); advanced sleep phase syndrome (13); hereditary systemic amyloidosis 2 (4); hereditary systemic amyloidosis 1 (1); Cowden syndrome 1 (2); Bart-Pumphrey syndrome (1); Beare-Stevenson cutis gyrata syndrome (1); Birk-Barel syndrome (1); Birt-Hogg-Dube syndrome (2); Blau syndrome (1); brachydactyly-syndactyly syndrome (1); branchiooculofacial syndrome (1); Brooke-Spiegler syndrome (2); polycystic liver disease (9); spastic ataxia 1 (2); paraganglioma (12); juvenile polyposis syndrome (22); proximal symphalangism (3); tarsal-carpal coalition syndrome (2); multiple cutaneous and mucosal venous malformations (1); multiple synostoses syndrome (6); familial encephalopathy with neuroserpin inclusion bodies (8); Muckle-Wells syndrome (34); Townes-Brocks syndrome (5); autosomal dominant hypophosphatemic rickets (1); Charcot-Marie-Tooth disease axonal type 2JJ (1); myofibrillar myopathy 13 with rimmed vacuoles (1); congenital disorder of glycosylation type IIw (2); developmental and epileptic encephalopathy 112 (2); developmental and epileptic encephalopathy 114 (1); developmental and epileptic encephalopathy 120 (2); popliteal pterygium syndrome (3); autosomal dominant tubulointerstitial kidney disease (10); Timothy syndrome (7); amyotrophic lateral sclerosis type 1 (10); autosomal dominant intellectual developmental disorder (206); Rapp-Hodgkin syndrome (1); autosomal dominant sideroblastic anemia 4 (1); acromelic frontonasal dysostosis (1); microcephaly with or without chorioretinopathy, lymphedema, or mental retardation (1); Kleefstra syndrome 1 (3)
